Organism: Homo sapiens
Source: Enrichr library Jensen COMPARTMENTS
Set type: proteins located in a subcellular compartment
Resource: http://compartments.jensenlab.org/

Genes (30):
A2M, BMERB1, CFAP97, CLIC1, CTRL, CTSZ, DECR1, ELN, EMB, FES, GUSB, HACD3, HAND2, HMOX2, HPX, HSP90B1, ITIH4, KLK11, KLK4, LGALS3BP, NADK, PDPN, PGD, PLVAP, PRSS1,
PVR, TNFRSF11A, TYRP1, ZP2, ZP3

Gene list: Fertilization envelope
